PMC4816177-cddis2015394x1.docx-5-UP-REGULATED IN GOOD RESPONDERS GIV8 And GIV16
Homo sapiens, Enrichr library Rummagene signatures

Study: PMC4816177
Set type: gene sets mined from supplementary tables of open-access papers
Resource: https://rummagene.com/

Labelled up (264):
ADAMTS3, ADCY7, AFAP1L2, AGL, AHR, AKAP7, AP2B1, APOL1, APOL2, APOL3, APOL4, ARHGAP21, ASIC1, ATP6V0A2, ATXN7L1, AZI2, BCAP31, BICRAL, BRD7, BTBD8, BUB3, C1RL, C2CD2, CBFB, CCDC112,
CCDC32, CCDC47, CD96, CDC16, CDC7, CDC73, CDKN1A, CENPN, CEP170, CFLAR, CHKA, CNIH1, CNTLN, COX15, CPLANE1, CRAMP1, CRYBG2, CSGALNACT2, CSRP2, CTCF, CTH, CTPS2, CTSO, CYB5R1, CYP51A1,
DARS1, DCTD, DCTPP1, DDIAS, DDX60, DELE1, DENND5B, DEPDC1B, DET1, DLL1, DUSP1, DYNC2I1, DZIP3, EEF2K, EFNA4, EGR1, EIF5B, ELAVL1, ELK3, EOGT, EPG5, EPSTI1, ERAP1, ERBIN, ERI1,
FAM32A, FBXO25, FBXO4, FKRP, FLCN, FLT1, FNIP1, FOS, FOXO6, FRMD8, FRMD8P1, FUCA1, GABRQ, GATAD2A, GCM1, GINS3, GLMN, GPR137B, GRB10, GSE1, H2AJ, H2BC13, HAUS4, HAUS5, HDGFL3,
HELLS, HMMR, IDH1, IER3, IFIT1, IFIT1B, IFT22, INTS14, IRGQ, ISG20, JADE2, JAG1, JMJD6, KHDC1, KHDC1L, KIF5C, KIZ, KLHL24, KLHL42, LAPTM4A, LCMT2, LNPEP, LPGAT1, LSR, MAML2,
MAMLD1, MANF, MAP3K20, MAPK8IP3, MEPCE, METTL25, MICA, MICALL1, MICB, MLH1, MLKL, MLXIP, MON1B, MPHOSPH6, MRPS27, MRPS33, MTERF3, MTHFR, MYO1B, NAGPA, NANS, NBN, NCOA2, NDE1, NDUFB5,
NEDD4, NFE2L3, NFYC, NIPA2, NIPSNAP3A, NIPSNAP3B, NLRP3, NMI, NRTN, NTNG2, NUDT7, OXCT1, PCYOX1, PDSS2, PEX5L, PHTF2, PIF1, PIGK, PIGV, PIK3CG, PLEKHB2, PLPP3, PLSCR1, PNISR, POGLUT3,
POT1, PPIE, PRIMPOL, PRKD3, PROSER2, PRRT2, PSMG1, PTPMT1, PTS, PVRIG, R3HCC1, RAB37, RAB40C, RAB5IF, RAD50, RAPGEF6, RASD1, RCSD1, RGS5, RIT1, RLN1, RLN2, RNASEH2B, RNLS, ROBO3,
RRM2, S1PR5, SAMD13, SBNO1, SDE2, SELENOS, SEPHS1, SETDB1, SHOC2, SIDT1, SLAMF6, SLC25A44, SLC31A1, SLC35E1, SLC41A3, SLC9A6, SMAD1, SMARCA1, SMARCAL1, SNN, SPC25, SPSB3, SREK1, STARD9, SV2C,
TAF9B, TBC1D1, TBCK, TM2D2, TMED2, TMEM184B, TMEM50A, TNFRSF19, TPBG, TRAM1L1, TRIM36, TRMT11, TSC22D1, TSEN34, TSPAN7, TTC29, TTC7B, UBE2E1, VDR, VOPP1, VPREB1, VPS26A, VRK2, VWA8, WARS2,
XRCC4, YTHDC2, ZBTB2, ZC3H4, ZCCHC14, ZCCHC9, ZFP1, ZFP36L1, ZFX, ZFYVE16, ZHX2, ZMYND11, ZNF267, ZNF791
